Organism: Homo sapiens
Source: Enrichr library Rummagene transcription factors
Set type: gene sets mined from supplementary tables of open-access papers
Resource: https://rummagene.com/

Genes (12):
- CDKN1C (cyclin dependent kinase inhibitor 1C)
- DLGAP2 (DLG associated protein 2)
- DLK1 (delta like non-canonical Notch ligand 1)
- GNAS (GNAS complex locus)
- IGF2 (insulin like growth factor 2)
- KCNK9 (potassium two pore domain channel subfamily K member 9)
- MAGEL2 (MAGE family member L2)
- PHLDA2 (pleckstrin homology like domain family A member 2)
- PLAGL1 (PLAG1 like zinc finger 1)
- TH (tyrosine hydroxylase)
- TP73 (tumor protein p73)
- WT1 (WT1 transcription factor)

Set: PMC2665242-gkp077 nar-02582-s-2008-File011.xls-Sheet1-Supplementary Table 5 Single CTCF Binding Sites Identified Near The Imprinted Genes By ECMFinder CTCF
Study: PMC2665242
